Transcription factor: Zfp979 (zinc finger protein 979)
Species: Mus musculus
Database: DoRothEA, low-confidence levels D and E
Confidence scale: A (highest, curated) to E (lowest, predicted from motifs or co-expression)

Confidence E, positive mode of regulation (220):
2510002D24Rik 4933405L10Rik 4933427D14Rik Aamdc Acbd4 Add1 Aip Akt3 Alkbh1 Ampd3 Amz2 Anapc16 Anks3 Apbb1 Arhgap10 Arhgef17 Arhgef25 Arl3 Arl6ip4 Bivm Brd3os Cacnb1 Caml Cbx7 Ccnb1ip1
Cdadc1 Cdipt Cdk9 Cdkn1b Cep68 Cers5 Cfap36 Cln5 Clpb Commd6 Copg1 Cramp1 Crtap Crtc3 Cry2 Cryzl1 Csnk1e Ctsb Ctsf Czib Dcp1b Dhcr7 Dipk1b Dnajc18 Dph7
Dtx3 Efemp2 Efhd1 Eid2b Eif3f Eif3g Eif3h Eif3l Eif4enif1 Emd Enkd1 Eno2 Epc1 Ercc5 Evc2 Ezh1 Fbxo31 Fbxw4 Fcgr2b Fcgr3 Fkbp8 Flt3l Fmc1 Fxyd1 Gon4l
Gprasp1 Grik5 Gtf2ird2 H2aj H2az2 Habp4 Hand2 Helq Hid1 Hrc Il11ra1 Il11ra2 Ilkap Ing1 Inpp5a Iscu Kank2 Kat8 Klhdc1 Lama5 Lamb2 Lgi4 Lims2 Lrch1 Lrch2
Maf1 Magi2 Maml1 Map3k3 Map7d3 Mast2 Mecp2 Mill1 Mill2 Mob2 Mrps21 Mutyh Naca Nacad Negr1 Nek9 Nenf Nfatc4 Ngdn Npr2 Nr2f2 Nt5c3b Numbl P4hb Parl
Parp6 Pcbp4 Pcnp Pde1a Pfdn5 Phf1 Phf2 Piwil4 Pkd2 Plcg1 Pou6f1 Ppif Ppp1r3f Prkra Prpf3 Prrt1 Rab11fip3 Radil Rbm47 Rgs11 Rnf180 Rnf5 Rpl14 Rpl19 Rpl22
Rpl29 Rpl37 Rpl4 Rps25 Rps27rt Rragb Rras Sarnp Scamp2 Scmh1 Sgf29 Slc25a38 Snrpn Sobp Sorbs3 Spata6 Spry2 Ssbp2 St6galnac6 Stmn4 Taf3 Tars3 Tcea2 Tceal1 Terf2ip
Thap7 Thoc1 Thyn1 Timm9 Tmem240 Tmem50b Tmem8b Tmod2 Tnfsf12 Tns2 Tomm7 Trpc1 Trpv4 Tsc22d1 Tspyl2 Ttf1 Tubg2 Tulp3 Uimc1 Usp13 Uvrag Vamp2 Vdac1 Vps72 Wnt6
Xpa Zbtb4 Zc3h10 Zcwpw1 Zfand1 Zfp2 Zfp251 Zfp28 Zfp358 Zfp438 Zfp637 Zfp647 Zfp7 Zfp763 Zfp9 Zkscan14 Zkscan17 Zrsr2-ps1 Zscan18 Zscan21
